Organism: Homo sapiens
Source: Harmonizome dataset HMDB Metabolites of Enzymes
Set type: metabolite
Association: protein-metabolite associations by manual literature curation
Measurement: association by literature curation

Genes (34):
APOA1, APOA4, APOA5, APOB, APOC3, APOE, CD36, CEL, CES1, CETP, CPT1A, CPT1B, CPT2, DGAT1, DGAT2, LIPA, LIPC, LIPE, LIPF, LIPG, LPL, MGLL, MOGAT1, MOGAT2, MOGAT3,
MTTP, P4HB, PLB1, PNLIP, PNLIPRP1, PNLIPRP2, PNPLA3, PNPLA4, SLC27A1

Gene set: TG(14:1(9Z)/20:4(8Z,11Z,14Z,17Z)/22:6(4Z,7Z,10Z,13Z,16Z,19Z))
Link: http://www.hmdb.ca/metabolites/HMDB48320
